intraciliary transport involved in cilium assembly
Homo sapiens, Gene Ontology annotations

The bidirectional movement of large protein complexes along microtubules within a cilium that contributes to cilium assembly.

Identifier: GO:0035735
Parent terms: is a intraciliary transport; part of cilium assembly
Aspect: biological process
Evidence codes: IBA biological aspect of ancestor; IEA electronic annotation; IMP mutant phenotype

Genes annotated directly (7):
- CEP131 (centrosomal protein 131): involved in, IMP PMID:24550735; IEA; IBA
- DYNC2LI1 (dynein cytoplasmic 2 light intermediate chain 1): involved in, IMP PMID:26077881; IEA; IBA
- IFT56 (intraflagellar transport 56): involved in, IBA
- IFT74 (intraflagellar transport 74): involved in, IMP PMID:23990561; IBA
- IFT81 (intraflagellar transport 81): involved in, IMP PMID:23990561
- PCM1 (pericentriolar material 1): involved in, IMP PMID:24550735
- SSX2IP (SSX family member 2 interacting protein): involved in, IMP PMID:24356449; IBA
